Organism: Homo sapiens
Source: Harmonizome dataset Reactome Pathways 2024
Set type: pathway
Association: protein-pathway associations from curated pathways
Measurement: association by literature curation

Genes (19):
- CDKN1A (cyclin dependent kinase inhibitor 1A)
- ETV6 (ETS variant transcription factor 6)
- GAB2 (GRB2 associated binding protein 2)
- GOLGB1 (golgin B1)
- GRB2 (growth factor receptor bound protein 2)
- HRAS (HRas proto-oncogene, GTPase)
- KRAS (KRas proto-oncogene, GTPase)
- MYO18A (myosin XVIIIA)
- NOX4 (NADPH oxidase 4)
- NRAS (NRAS proto-oncogene, GTPase)
- PIK3CA (phosphatidylinositol-4,5-bisphosphate 3-kinase catalytic subunit alpha)
- PIK3R1 (phosphoinositide-3-kinase regulatory subunit 1)
- PIM1 (Pim-1 proto-oncogene, serine/threonine kinase)
- SOS1 (SOS Ras/Rac guanine nucleotide exchange factor 1)
- SPTBN1 (spectrin beta, non-erythrocytic 1)
- STAT5A (signal transducer and activator of transcription 5A)
- STAT5B (signal transducer and activator of transcription 5B)
- TRIP11 (thyroid hormone receptor interactor 11)
- ZMYM2 (zinc finger MYM-type containing 2)

Set: Signaling by FLT3 fusion proteins
Link: https://reactome.org/PathwayBrowser/#/R-HSA-9703465
